Organism: Homo sapiens
Source: miEAA, miRTarBase mature

microRNAs (17):
hsa-miR-302f hsa-miR-3157-3p hsa-miR-335-5p hsa-miR-338-3p hsa-miR-4310 hsa-miR-4423-5p hsa-miR-4659a-5p hsa-miR-4659b-5p hsa-miR-4776-3p hsa-miR-5590-5p hsa-miR-634 hsa-miR-6501-5p hsa-miR-6886-3p hsa-miR-7157-5p hsa-miR-744-3p hsa-miR-874-3p hsa-miR-938

microRNA set: ADCY7
